Organism: Mus musculus (genes given as human orthologs)
Source: Harmonizome dataset ChEA Transcription Factor Binding Site Profiles
Set type: transcription factor binding site profile
Association: gene-transcription factor binding site profile associations from low-throughput or high-throughput transcription factor functional studies
Measurement: association by data aggregation

Genes (698):
C3orf18, INAVA, RPAIN, SH3BP4, EXOSC6, MED11, SYPL2, ORC1, PRKDC, CENPP, SFRP1, ZNF646, COPRS, OTOP1, ESRP1, RAB33A, PER2, FUNDC1, H2AC25, PCDHGA12, MTHFD1, DENND2C, UBE2D3, PCYT1A, DDX5,
G2E3, GRAP2, SET, SHISA2, H2BC14, R3HDM1, RND2, CFAP95, ANXA7, B4GALT3, NANP, NKX2-2, VAT1, APOA1, HOMER2, CDX1, KYAT1, LMBRD2, TWNK, NDUFS1, MRPS31, KDM8, GIN1, PPIL3, MB,
GABPA, WDR31, ZNF280B, RPS21, DNAJC27, TRNT1, IL36G, MIS12, TMEM106B, EEF1B2, ZSCAN26, EVC2, JAM2, PSMB3, POU5F1, AURKB, KANSL2, TUBB4B, GTF3C3, TGIF1, STC2, WT1, EEIG1, CRYL1, GPR139,
KIAA1143, DUT, FOXRED2, GAD2, RPL7A, TCF7, RMND5B, HEXB, ZNF205, AMH, DYRK3, RERG, CAPN2, H2AC11, MSH6, LIPH, NSG2, CST3, H1-5, TMEM230, NVL, CDX4, TMCO1, RPL6, UBR7,
PTCH1, SPRED1, BEST3, ZNF280C, RARG, LRRTM3, FOXH1, TRMT112, KCNH3, EPC1, MOS, PHYHIP, KIFC3, PDGFC, NRSN1, ADIPOR2, GAPDH, SLC5A11, TMEM143, IFITM2, SLC9A2, ATG2A, TRIB3, GJB3, WRAP53,
ATP10D, UBB, APOC1, TMEM50A, LRRN2, ERCC1, ILDR1, ITGB3BP, REEP3, RPS12, PTPRU, KCTD9, ADGRA2, NANOG, EAPP, SHOX2, SULF2, RPF2, SLC6A12, SOX2, IFITM3, PPM1K, CHEK1, STK40, ARSA,
EI24, GOSR1, ADAT2, MOB4, TSSK3, PITPNC1, SUPT7L, CBX1, PYM1, ZNF616, LEFTY1, TRMT11, CASQ2, ZIC2, TUT1, NUDT5, MBOAT7, DCLRE1C, RPL41, NOL12, ROR1, PCDHGB6, ATP5PF, SLC25A22, UQCC2,
POLR1H, ALAD, SDHB, ARHGAP12, SEMA6A, CAMK2N1, SLIT2, RTN4RL1, PIP5K1B, MKRN3, PTCH2, CDC20, CDCA5, UIMC1, CIPC, CCDC185, PEF1, FGFR2, KLF9, RIC8B, PPP1R11, DHX40, MCEE, RARB, HNRNPA1,
CYP26A1, FUBP3, BOK, CDK5R2, CMTM1, TCF3, CCHCR1, GADD45G, DNAJC8, TFAP2A, GRIK4, TFAP2C, IKBKG, ZFR2, NDUFA13, PCDHGB2, SPIC, NEFL, SIL1, ZNF146, ORC2, PIERCE1, FBF1, MYBL2, TIPRL,
CRMP1, GINS3, H2BC13, ASXL1, DDB1, ATCAY, EYA1, RBM12B, IFT20, REN, TMEM144, CWF19L2, MOAP1, MCF2, TCL1A, SOCS2, SUSD6, IL6ST, IL17RD, KBTBD3, SLC6A1, PTGER3, RPS20, TLE4, TBC1D9,
ATOH1, CNN3, KIF15, SF3A1, GSX1, METTL18, MSX2, VAMP1, RLIM, OSR2, MAX, PDGFA, SPRY2, SLC18A3, HCK, NCK2, ZMAT3, NR6A1, ARHGAP1, UGT1A5, NRARP, NEK2, DLX5, H2BC17, AVPI1,
NUFIP2, BTN2A2, RBKS, KAT7, POLDIP3, H2BC26, PRDX5, NCBP2, SLC4A1AP, ADIPOR1, HOXD11, MATCAP1, CDC123, DPM2, BABAM2, COBL, TMEM70, JARID2, SRRM2, ANKRD10, NUDT3, ADPGK, GDF7, MGAT3, HEMK1,
CNPPD1, SMS, CASS4, GP5, FBXO27, ADSS2, NOTCH1, MYF5, VDAC1, EPHX2, SFTPD, ZC3H10, CCR6, OLFML2A, CTCF, NFIA, SNX11, SLC25A3, SLC19A3, SLC7A3, C9orf43, LYSMD3, RPS17, THBS2, ATP5IF1,
RAB4B, SLC39A14, HDAC2, MSLN, BPGM, GPC3, PIM1, ATXN7L1, SRMS, ZFP64, LEFTY2, GTF2B, ZNF219, DGKA, ZNF704, ADGRV1, ACP6, MAPK4, MAP2K3, MECR, RAB29, ZC3H7A, EDN2, PPP1R16A, KCNRG,
ZBTB40, BCL2A1, SOX17, MAP7D3, CHD9, USP48, CFAP100, LMBR1, COPS4, NDUFB3, GOT1, NIF3L1, GRHL3, KNG1, C18ORF21, ALDH1A2, HOOK2, EBF3, ZFP57, KDM2B, HOPX, FMC1, PIP5KL1, HAS2, RBM48,
POMK, LRATD1, NRAS, CALHM5, TBXT, GPA33, RHOF, ZNF451, GCAT, CHRNA4, DPH1, DAB1, TMOD3, C9orf152, CENPO, PLEKHJ1, PPP2R5B, TCEA3, NUCKS1, SLC30A1, DBF4, AOX1, PEX3, SLC20A1, TFCP2L1,
TMEM129, UCHL3, CRIPTO, CNIH4, CBX7, HOXB1, KLF2, PALM2AKAP2, NOL9, COX5A, NEUROG1, ST3GAL4, EVC, SRRM4, OSTF1, TSEN34, PPP1R8, LRRC34, ATF7IP, MRPS23, ZNF24, TACC3, CLDN4, ETV4, SNAP91,
TNFAIP1, HSPA1B, NEDD8, REST, WNT8A, CAPN10, TICRR, SYTL1, HNRNPDL, DYNC1I2, TMEM168, PRAG1, IFFO2, C9orf78, GID8, HOXB13, CEND1, CD1D, CCT7, EPHX4, DPPA3, ZNF687, PCDHGB1, TRIM16, MYO1G,
DKK1, DUSP6, TXNDC15, H2AX, DET1, NEFM, SCAF4, FNDC11, PMF1, MAP3K7, MCM4, ZFYVE16, SALL1, ZNRD2, CFC1, CHST5, SLBP, SF3A2, KLHL20, HNRNPU, AMOTL2, H1-2, CASTOR3P, PDE6A, ZMIZ1,
LRRC2, PIPOX, APOE, MIS18BP1, AGFG1, ZNF496, PCDHGB7, PCNA, ANKRD6, PPHLN1, INTS14, OXCT1, ZFP36L1, TRAPPC5, H2BC3, ALG8, STAG1, PMPCB, PCDHGB3, BMP8A, CD38, TAF15, LRPAP1, OGT, COX20,
ZNF655, WDR75, ITPK1, GBF1, ITPKA, MRPL38, ALDH7A1, LOC102723903, LAPTM5, CDCA7, ZNF346, PLEKHA7, EIF3A, MAP10, CCT6A, GTF2F2, PAX6, SFRP2, PCDHGA4, B9D1, COX5B, G6PD, RUNDC3A, CBX5, ETV5,
EVX1, PIK3R2, CEP95, E2F4, SLC27A2, UHRF2, MRPS2, ID2, PAX9, PDPN, MRPL43, PEX1, LFNG, TENM4, DLL1, HOXA10, XRN2, CCDC157, ANKRD37, ADAMTS4, RFESD, MPHOSPH10, ZNF408, METTL6, CMKLR2,
MICOS13, HS6ST2, KCTD3, ZFHX3, BIRC6, MTSS1, AASDHPPT, FTSJ1, PRDM8, CDKN2AIP, PRKCE, EPC2, TP53BP1, AKAP19, EXOC3L1, ST6GAL1, NTN1, TSSK6, IL10, TXLNG, SIRPA, ATG14, DERL2, PPTC7, STK16,
TMEFF1, CAMK1G, NABP1, DUSP12, TAS1R1, HOXB4, ZNF668, DST, HIVEP1, CDCA2, POLE3, ANKLE2, TMEM131, TEAD1, CPSF4L, CDT1, CCDC141, NFKBIA, POLR3B, MRPL1, REXO4, UCK2, PRMT8, GRSF1, FN1,
MTVR2, ACY1, ENTPD1, IFITM1, SLC26A2, RSRC1, PTGER2, MGA, WDR47, MTFR1, FAM174A, RPP14, PITX3, HSPA1L, LRRC1, HPS3, VEGFC, SLC12A7, AIFM1, SYNGR4, SLC46A3, PRPF38A, WNT1, VPS72, PLSCR1,
PAX1, RHBDD2, PGAP6, NFE2L2, NUP88, TBC1D13, SLC25A40, RAI14, ANAPC7, PCDHGA10, LAMC2, NODAL, NDUFS2, RFX4, RPL36, NDNF, ZWINT, U2SURP, DRG2, GMPR2, AP3B2, TCF19, LDLRAD4, SEMA6C, AGGF1,
NUP50, PSPH, ZCRB1, MEIS1, DAPK1, HDLBP, FBXO15, HSPA1A, MAF, FRYL, H3C11, RIF1, PTGFRN, GALR2, RBBP5, ATP5F1E, PPP1R15B, AHCYL2, ZIC5, H2BC15, CDKN2C, FBXL14, MACROH2A2, CDK5RAP1, PHC1,
FIRRM, DCAF10, PGGHG, ALKBH3, ZNF428, TRIM34, PEX11B, KCNB1, ZFP42, NOL3, H4C12, DIDO1, STMN2, PHACTR1, SURF6, ZSCAN10, ENPP2, TKFC, PHPT1, RBM14, SOX13, RPL5, ZMYND15

Gene list: POU5F1-18358816-MESC-mouse
Study: PMID:18358816
